# autosomal recessive spinocerebellar ataxia 12

Organism: Homo sapiens
Source: GenCC gene-disease validity submissions

Genes (1):
- WWOX (WW domain containing oxidoreductase): moderate (autosomal recessive, Ambry Genetics); strong (autosomal recessive, Labcorp Genetics (formerly Invitae)) PMID:24369382 PMID:25411445; supportive (autosomal recessive, Orphanet) PMID:24369382; strong (autosomal recessive, G2P) PMID:24369382; 1 more

Identifier: MONDO:0013687
